Gene list: MP_ABNORMAL_AORTA_TUNICA_MEDIA_MORPHOLOGY
Species: Mus musculus
Database: MSigDB 2026.2.Mm, Mammalian Phenotype Ontology
Description: any structural anomaly of the middle layer of the aorta wall, containing the smooth muscle layer and elastic fibers
Exact source: MP:0009873

Members (40):
- Col1a1 (collagen, type I, alpha 1)
- Eln (elastin)
- S1pr1 (sphingosine-1-phosphate receptor 1)
- Abcc9 (ATP-binding cassette, sub-family C member 9)
- Vav2 (vav guanine nucleotide exchange factor 2)
- Tgfbr2 (transforming growth factor, beta receptor II)
- Atp7a (ATPase, copper transporting, alpha polypeptide)
- Lmna (lamin A)
- Mus81 (MUS81 structure-specific endonuclease subunit)
- Lox (lysyl oxidase)
- Mgp (matrix Gla protein)
- Efemp2 (epidermal growth factor-containing fibulin-like extracellular matrix protein 2)
- Acadm (acyl-Coenzyme A dehydrogenase, medium chain)
- Tgfbr1 (transforming growth factor, beta receptor I)
- Ramp2 (receptor (calcitonin) activity modifying protein 2)
- Pdgfb (platelet derived growth factor subunit B)
- Klf2 (Kruppel-like transcription factor 2 (lung))
- Tab1 (TGF-beta activated kinase 1/MAP3K7 binding protein 1)
- Fbln5 (fibulin 5)
- Idua (iduronidase, alpha-L)
- Col3a1 (collagen, type III, alpha 1)
- Slc2a10 (solute carrier family 2 (facilitated glucose transporter), member 10)
- Plod1 (procollagen-lysine, 2-oxoglutarate 5-dioxygenase 1)
- Mrtfb (myocardin related transcription factor B)
- Gulo (gulonolactone (L-) oxidase)
- Klf15 (Kruppel-like transcription factor 15)
- Csf2 (colony stimulating factor 2 (granulocyte-macrophage))
- Ltbp4 (latent transforming growth factor beta binding protein 4)
- Des (desmin)
- Ptgis (prostaglandin I2 (prostacyclin) synthase)
- Thsd4 (thrombospondin, type I, domain containing 4)
- Fbn1 (fibrillin 1)
- Vav3 (vav guanine nucleotide exchange factor 3)
- Emilin1 (elastin microfibril interfacer 1)
- Tmbim1 (transmembrane BAX inhibitor motif containing 1)
- Acta2 (actin alpha 2, smooth muscle, aorta)
- Hras (Hras proto-oncogene, GTPase)
- Arhgap18 (Rho GTPase activating protein 18)
- Poldip2 (polymerase (DNA-directed), delta interacting protein 2)
- Cybb (cytochrome b-245, beta polypeptide)
